# PD193424

Organism: Homo sapiens
Source: Probes & Drugs

Targets (5):
- MT-RNR2 (mitochondrially encoded 16S RNA): inhibitor; covalent
- NANB_2: inhibitor; covalent
- NEU2 (neuraminidase 2): inhibitor; covalent
- XK (X-linked Kx blood group antigen, Kell and VPS13A binding protein): inhibitor; covalent
- NEU1 (neuraminidase 1): inhibitor; covalent
